Organism: Homo sapiens
Source: Harmonizome dataset TargetScan Predicted Conserved microRNA Targets
Set type: microRNA
Association: target gene-microRNA associations predicted using conserved miRNA seed sequences
Measurement: association by computational motif search

Genes (199):
ZBTB10, GLRA1, CNGA3, TOMM5, SKIDA1, RMP64, DNAJC14, CLDN4, SLC33A1, EXOC5, SATB2, UBE2Z, SAXO6, SLC67A2, NAGS, MYO16, PLEKHG7, GSK3B, THTPA, TOR1AIP2, ETS2, FAM169A, CALD1, KCNC4, DDX17,
MYBPHL, ACACA, PIPOX, SIK2, ATP2C1, DHRS3, FOXP2, RABEP1, DUSP26, SLC2A6, MAP3K11, BMPR2, MIDEAS, RASSF3, KIAA1958, MEGF9, BMPR1A, SYDE1, FRMPD4, RBMS1, SORCS1, HIF3A, SAP30L, SPIN1, NELL2,
PEG3, EMX2, PHC1, DNAJA2, KLHL29, SMCHD1, NDRG3, STK24, PLAGL2, PAK6, KCNQ4, PRKAA1, FAM110C, PHC3, FLRT3, PPP1R12C, KCNN2, ACVR2A, IPMK, TSSK2, GRIP1, MRTFB, KMT5A, PBX1, NOL4L,
SLC20A1, MICOS10, LENG8, RAB8B, MGA, CHTF8, KBTBD2, BRWD1, SEPHS2, SEMA4C, CEP350, LSM12, DLX3, GGACT, MTF2, SLC12A2, IL25, DLG3, GTF2H1, PRPF40A, NUFIP2, EPHB3, SLC22A23, EDC3, SLC2A1,
UBQLN1, IGDCC4, GET4, CDC42EP3, UBTD1, ATXN7, PPP2R5B, MXD4, RNF4, STX1B, ADAMTS15, GPR153, ARHGAP36, STXBP5L, PCGF2, HOXA7, ZNF706, MYOM3, FYCO1, CHRDL1, LMO3, POFUT1, CBX5, TCF20, CELF4,
F11R, ITGB8, CTDSPL2, ATP1B4, TRIL, RAPGEF5, PISD, RALGPS1, GLS, SEH1L, WBP1, TRIM63, KHNYN, STK10, PSMF1, LDLRAD2, TNFRSF9, SMURF1, DLST, ADCY6, MED20, GORASP1, ARHGEF9, SNAP91, GPR12,
TPBGL, NAT9, SDK2, ST8SIA2, ABCG8, ANK1, CIPC, KCTD11, ABCG4, MAPT, MTMR3, ATP6V1C1, ZC3H11A, KPNA6, MYLK2, CTNND1, JADE2, NSD2, DHDDS, BSN, DNAJC18, GJB4, ALG9, ADGRB1, SFXN5,
CASKIN1, NFAT5, HIPK1, HEYL, ITGA10, BAZ2A, GATA2, SRCIN1, DCTN5, FLVCR1, CCDC97, ARRB1, ADAMTS4, BCL2L15, RASL10B, CTDSP2, MAVS, ARHGAP5, NXF1, HIF1AN, TNNI1, KLF13, CASK, FMNL3

Set: hsa-miR-1914
microRNA 1914. microRNAs (miRNAs) are short (20-24 nt) non-coding RNAs that are involved in post-transcriptional regulation of gene expression in multicellular organisms by affecting both the stability and translation of mRNAs. miRNAs are transcribed by RNA polymerase II as part of capped and polyadenylated primary transcripts (pri-miRNAs) that can be either protein-coding or non-coding. The primary transcript is cleaved by the Drosha ribonuclease III enzyme to produce an approximately 70-nt stem-loop precursor miRNA (pre-miRNA), which is further cleaved by the cytoplasmic Dicer ribonuclease to generate the mature miRNA and antisense miRNA star (miRNA*) products. The mature miRNA is incorporated into a RNA-induced silencing complex (RISC), which recognizes target mRNAs through imperfect base pairing with the miRNA and most commonly results in translational inhibition or destabilization of the target mRNA. The RefSeq represents the predicted microRNA stem-loop. [provided by RefSeq, Sep 2009] (NCBI Entrez Gene Database, 100302137)
Link: http://www.targetscan.org/cgi-bin/targetscan/vert_70/targetscan.cgi?mirg=hsa-miR-1914
